diacylglycerol biosynthetic process
Macaca mulatta, Gene Ontology annotations

The chemical reactions and pathways resulting in the formation of diacylglycerol, a glyceride in which any two of the R groups (positions not specified) are acyl groups while the remaining R group can be either H or an alkyl group.

Identifier: GO:0006651
Synonyms: diacylglycerol anabolism; diacylglycerol biosynthesis; diacylglycerol formation; diacylglycerol synthesis; diglyceride biosynthesis
Parent terms: is a diacylglycerol metabolic process; is a acylglycerol biosynthetic process
Aspect: biological process
Evidence codes: IBA biological aspect of ancestor; IEA electronic annotation

Genes annotated directly (5):
- DGAT2 (diacylglycerol O-acyltransferase 2): involved in, IEA
- PLCE1 (phospholipase C epsilon 1): involved in, IEA
- MOGAT2 (monoacylglycerol O-acyltransferase 2): involved in, IBA
- MOGAT1 (monoacylglycerol O-acyltransferase 1): involved in, IBA
- PLA2G15 (phospholipase A2 group XV): involved in, IEA
